Organism: Xenopus laevis
Source: Gene Ontology annotations
Aspect: molecular function
Evidence codes: IEA electronic annotation

Genes annotated directly: enables, IEA (13):
adra1a.L, adra1a.S, adra1b.S, adra1d.L, adra1d.S, adra2a.L, adra2a.S, adra2b.L, adra2b.S, adra2c.L, adrb1.L, adrb2.L, adrb2.S

GO term: adrenergic receptor activity
Combining with epinephrine or norepinephrine and transmitting the signal across the membrane by activating the alpha-subunit of an associated heterotrimeric G-protein complex.
Identifier: GO:0004935
Synonyms: adrenoceptor activity
Parent terms: is a G protein-coupled amine receptor activity
Child terms with annotated genes: alpha-adrenergic receptor activity (7); beta-adrenergic receptor activity (3)
